Organism: Saccharomyces cerevisiae
Source: YeastEnrichr library PPI Hubs BioGRID 2018
Set type: interaction partners of the named gene

Genes (76):
ARE2 BRE5 CBF5 CCR4 CDC15 CIC1 CKA2 CKB1 CRM1 CSE4 CUB1 DRS1 DSN1 EBP2 ERB1 FPR3 FPR4 FRT2 GIS4 GPH1 HAS1 HEK2 HSP26 HSP82 IGO1
IST2 LOC1 MAK16 MPT5 MRT4 MST27 NOC2 NOC3 NOG1 NOP1 NOP2 NOP7 NPL3 NSA1 NSA2 NUG1 PUF2 PUF3 PWP1 REG1 RLP7 RNH70 RPF1 RPF2 RPO21
RRP1 RRP15 RRS1 SAP185 SAS10 SBP1 SCT1 SEC2 SES1 SGF29 SIT4 SKI8 SNF1 SNF4 SPB1 SRO7 SRP40 SSA1 SSC1 TIF6 UBP8 UBP9 YEF3 YML096W YRA1
YTM1

Gene set: HRK1
